Disease: Meningeal Neoplasms
Species: Homo sapiens
Database: DisGeNET, all sources
UMLS: C0025284
Class: Neoplastic Process

Score below 0.1, mostly text-mined (11):
AOX1 CREM EWSR1 HSPA4 IL4 CXCL8 PGR STAT6 VEGFA RAD54L NENF
